Organism: Macaca mulatta
Source: Gene Ontology annotations
Aspect: biological process
Evidence codes: IEA electronic annotation

Genes annotated directly (2):
- FZD6 (frizzled class receptor 6): involved in, IEA
- FZD3 (frizzled class receptor 3): involved in, IEA

GO term: midbrain morphogenesis
The developmental process by which a midbrain is generated and organized.
Identifier: GO:1904693
Parent terms: is a anatomical structure morphogenesis; part of midbrain development; part of brain morphogenesis
